Organism: Mus musculus
Source: Alliance of Genome Resources curated wild-type expression
Aspect: anatomical structure

Genes expressed here (22):
- Avil (advillin): (TS24, knock-in reporter) PMID:18160648; (TS22, knock-in reporter) PMID:18160648; 2 more
- Racgap1 (Rac GTPase-activating protein 1): (TS20, RNA in situ) PMID:11287179
- Blk (Blk proto-oncogene, Src family tyrosine kinase): (TS20, immunohistochemistry)
- Slk (STE20-like kinase): (TS22, immunohistochemistry) PMID:12480135
- Nefm (neurofilament, medium polypeptide): (TS19, immunohistochemistry) PMID:10615402; (TS19, immunohistochemistry) PMID:11784044; 1 more
- Tubb3 (tubulin, beta 3 class III): (TS22, immunohistochemistry) PMID:12480135
- Cracd (capping protein inhibiting regulator of actin): (TS22, RNA in situ) PMID:31234534
- Dnajb5 (DnaJ heat shock protein family (Hsp40) member B5): (TS23, RNA in situ) PMID:21267068
- Hck (Hck proto-oncogene, Src family tyrosine kinase): (TS20, immunohistochemistry)
- Pcgf1 (polycomb group ring finger 1): (TS19, RNA in situ) PMID:11287196
- Lck (lck proto-oncogene, Src family tyrosine kinase): (TS20, immunohistochemistry)
- Fyn (Fyn proto-oncogene, Src family tyrosine kinase): (TS20, immunohistochemistry)
- Nefh (neurofilament, heavy polypeptide): (TS20, immunohistochemistry) PMID:8575331
- Fgr (FGR proto-oncogene, Src family tyrosine kinase): (TS20, immunohistochemistry)
- Lyn (Lyn proto-oncogene, Src family tyrosine kinase): (TS20, immunohistochemistry)
- Yes1 (YES proto-oncogene 1, Src family tyrosine kinase): (TS20, immunohistochemistry)
- Cntn2 (contactin 2): (TS20, immunohistochemistry) PMID:8089271
- Src (src proto-oncogene, non-receptor tyrosine kinase): (TS20, immunohistochemistry)
- Map3k12 (mitogen-activated protein kinase kinase kinase 12): (TS22, immunohistochemistry) PMID:15749080
- Nrp1 (neuropilin 1): (TS20, RNA in situ) PMID:8575331
- Alk (anaplastic lymphoma kinase): (TS23, immunohistochemistry) PMID:16458083; (TS22, immunohistochemistry) PMID:16458083; 3 more
- Mtus2 (microtubule associated tumor suppressor candidate 2): (TS23, RNA in situ) PMID:21267068

Structure: vagal nerve trunk
Identifier: EMAPA:17272
Parent terms: is a peripheral nerve trunk; is a parasympathetic nerve; part of vagus nerve
